Gene list: membrane (part 1 of 3)
Species: Homo sapiens
Database: Harmonizome dataset GO Cellular Component Annotations 2015
Description: Double layer of lipid molecules that encloses all cells, and, in eukaryotes, many organelles; may be a single or double lipid bilayer; also includes associated proteins. (Gene Ontology, GO_0016020)
Link: http://amigo.geneontology.org/amigo/term/GO:0016020
Set type: cellular component

Genes (6790):
CD1A, SLC38A9, MIEF1, IPO4, GNA12, CDK1, HNRNPU, OPRM1, OR11H1, ACER1, UPK1B, PLD4, NGEF, RNF24, CACNA1H, CREB3L1, CYP7A1, PHLDA3, RAB43, ALPG, PROCR, ALG9, MRPL19, ST6GALNAC1, PCDHGB7,
ADGRE5, ECSCR, ARL8A, SYNCRIP, ATP5F1B, SLC29A1, ARL4D, STAP2, ADCY8, CD2, SLC25A18, OR52H1, BZW2, PKD1L1, TIMM22, DTL, AQP6, PNKD, HCFC2, AARS1, MX1, RAP1GAP2, CD209, TRAM1L1, OR51G1,
RILPL1, GGA1, USP19, RGS14, COX8A, SNX3, DISP3, TCTN2, LPIN2, TMEM59, GRIA4, DDX42, PAK1, FNDC4, OR6T1, C4BPA, GRB14, SLC44A1, GCH1, MAPKAPK3, ICMT, GZMM, EPS15, CLN8, SH2B1,
OR11H2, PCDHB13, TYSND1, STK16, NPLOC4, OR4D6, OR5P2, ARID3A, ELOVL7, ESYT1, COBL, GNAI1, DERL1, NDUFS8, PSMB2, MFF, DNAJC5, IGSF9B, SNX16, NNT, MRGPRE, SMAP1, SMPD1, DNAJA2, TMED3,
CYBB, CHD1L, STRN3, COX7A2L, GALNT12, CLDN8, PCDHA9, APP, KCNA6, MRPS5, ITM2B, ALG10, HDAC6, MRPL22, BRCA1, CDC42BPB, ST20, STX3, DIRAS3, VPS39, HHIPL1, ALG8, MRPL23, RPS17, GAL3ST3,
SLC15A1, BAD, CNTFR, KCNAB3, MREG, PCDHGB5, SELENOI, RHEBL1, ADORA3, GRIK5, CAP1, OR1D2, HNRNPUL2, MOGAT3, RECQL, PARP9, COIL, PAK3, KCND3, NISCH, DOC2B, PPP1R21, GSG1L, ALDH18A1, FKBP8,
SLC22A17, ANGPT2, MAN2A2, UGT2B15, TMCO1, GPR26, MYH7B, ATP5ME, STIM1, RASL11A, MGAT4D, EXOC6, DOCK2, MAVS, PLD3, ZNRF1, ALG13, SLC39A4, MRAS, SPTLC1, OPN1SW, SLC25A24, MRPL55, OPRL1, VEGFC,
SLC39A14, SLC16A13, RTP2, OR51E1, RPL32, PGLYRP4, PTPRO, RASGRP4, UCP2, GABRG3, TIMM10, MPC1, KCNK2, GRIA1, CHMP5, MYO19, IFI16, B4GALT1, SIRT1, SCARB1, ADRA1A, MAPK3, WAS, PALS2, ROS1,
FGB, MBOAT2, HLA-DOB, FCRL1, GPIHBP1, AK1, HYAL2, COL6A1, SIGIRR, CLCA1, SREBF1, BTN3A2, FXYD1, SLC25A10, OR2T10, SLC2A1, PACSIN1, TULP3, EFNA3, UXS1, CACNA2D2, CD52, OR13C4, GDF5, ARF3,
TPST1, RPL27, MRPS27, DIPK2A, PCDH11Y, PLEK, CHIC2, OR1N1, PLEKHA3, NUP107, OR2A4, HTATIP2, RALB, SLC4A3, RPL24, EHD4, ADGRB2, RCC1, ABCF3, SLC4A7, ENO2, MIEF2, RAMP1, TMEM235, HSD17B2,
TBC1D3H, RASL10A, KIAA2013, HMGCR, RAB33A, BCL2, AP3M2, DYTN, CEP350, MRPL46, C2CD5, AMBRA1, NAT10, PIGG, ATP5MC1, IL1RAPL1, CLCN5, SLC8A2, KIF18B, SEMA6C, RAP2A, CDC50B, PEX1, MYLIP, NPY2R,
LRRC52, SLC25A47, TLR5, SDCBP, WRNIP1, DDX23, MAP2K2, FAM169A, ADGRG5, TMED10, KTN1, SNX20, PLXNA2, SEC23A, CLCNKA, KCNQ3, SEC23B, MARCHF1, NOTCH3, ZFYVE16, CTNNB1, SPRR2E, EHBP1, OR2L8, MAOA,
TMC6, OR8J3, NUFIP2, ERLIN2, PHB2, PIGX, SLC66A1, FMO1, MT-ND3, OR51Q1, CHP2, RASA4, PCDHA1, OR52B6, EXOSC10, TXLNA, OR3A1, LAMP2, SLC47A2, LIMA1, SWAP70, NCR2, CFB, RDH11, PDE3B,
MC5R, AUP1, HNRNPA2B1, RASGRP1, VPS35, OR6N2, DEF6, LMBRD2, FMR1, PEX6, APOE, MRPS24, TPCN2, TMBIM4, SLC25A22, MRPL11, NEU3, TMEM74, TPST2, LYPD2, GPR27, GNG5, FKBP11, SEC63, RB1CC1,
SLCO4A1, KARS1, S100A10, RHBDF1, TMEM17, CDH7, B3GNT6, RHOT1, MACF1, TTC17, NRP2, MRPS15, CXCR3, OR13C2, FMO4, WWOX, REPIN1, APC, EIF3D, PDPN, CD8A, REPS1, PEF1, GALR1, BPNT2,
PDE4D, CYP11B1, OR1L3, SLC25A43, UNC79, KCTD7, FBXL2, SLC2A3, SLC25A27, CHMP4A, EPB41L3, INPP5B, NPC1, GCC2, SLC25A26, IFITM3, ATP6V1B2, GCHFR, HRG, PCM1, SGCB, OR4K5, RBM19, CD4, GNAT3,
CMTM3, EDA, LEPR, XRCC6, CYC1, GALNT8, IL16, SLC2A6, KCNH8, ST6GALNAC2, UGT1A5, DGAT2, RNF34, TAS2R16, GABRA1, RPL13, PANX2, TK2, IQGAP1, CLPTM1L, ENPP7, RPL3L, HAAO, PHRF1, PSKH1,
OR4K14, C14orf180, SLC38A5, SLC17A2, GDAP2, MC1R, CYP27C1, MGAT4A, NSFL1C, MISP, ECI2, HTT, CCDC126, SGPP2, TMEM50B, NLRX1, HSPE1, SLC29A2, DYNC1LI1, SLC48A1, OR5T1, TOMM34, OR5H15, F2, ENPP5,
SRPX, SDHD, SEC61A1, OR5AN1, ITIH4, STAG2, ARHGEF1, NOS1, FKBP6, PI4K2B, LMAN1L, CA11, MARCHF9, CLIP3, FYN, ATP10D, PXK, HCK, MEP1B, ARHGAP32, RUVBL2, PRKAR2A, AMOTL2, MRPL13, EN2,
SERINC1, OR2D3, MARCO, NXNL1, USP6, RAD50, HIC2, YWHAQ, SLC5A2, CD7, UPK1A, GANAB, GFRA3, KCNQ4, EBAG9, TH, TSHR, LTK, DNAJC13, TMEM126B, ATP2B4, ST3GAL3, SORCS3, SLC44A3, RDH10,
HIGD2A, GTPBP1, PTTG1IP, UNC93B1, PTPRCAP, LRRC8E, ENTPD2, DAAM1, CD200R1, RET, OR2S2, MGAT5B, TIRAP, SYN3, OR7G3, ANKRD11, PRKG1, TMEM38A, MRPL41, NBEA, HBS1L, DOLK, GPR39, LORICRIN, CYB5D2,
WNT4, GLRB, ACKR1, PRKAR1A, SLC14A2, HACD1, TSPYL2, IZUMO1, OR9A2, ST8SIA2, NDC80, ACAT1, ALG10B, AP3D1, UCHL1, MOGS, TNFSF15, GPR135, DRD5, IL20RA, IRS2, MYO1G, DYNLRB1, ARF6, UNC50,
PARD6G, QPCTL, OR5D18, CYB561A3, PPFIBP1, TRPV4, HSD17B10, MRPL52, CAPZA2, TC2N, HTR2C, IMMP1L, SLC25A29, SHROOM4, TMEM18, BCL2L11, GCNT2, RXFP2, GPR101, SNX8, OR13G1, NOL9, CCDC91, PDGFB, CEMIP,
MTUS1, TMEM115, RAB40B, IRAK4, PDCD2L, SNAP23, ATG14, EPS8L2, BSND, MSTO1, PIK3C3, M6PR, ITGA6, SLC25A14, GUCY2C, CIB2, SLC25A46, OR5P3, LAPTM5, ACBD5, PPP2R1A, TMEM174, ECE2, RGS22, OSBPL1A,
RNF121, CPOX, MEGF10, ADIPOR2, OR6C1, PLEKHN1, ADAP1, CXCR5, APEH, C19orf12, PANX3, CA4, ERH, SHOX2, MYO5B, RECQL5, ACVR2A, FARSA, ELMO2, KCNG1, TNFRSF1B, TACSTD2, FMN1, HEATR5B, CYP4A11,
PNPLA8, RABAC1, DHCR24, PPT1, UBE2D3, BCAP29, GABBR2, TOMM40L, ATL1, KAT8, VASN, CUL5, TMEM79, CDSN, BET1L, ARFGEF1, PDPK1, CYP4F22, TMOD1, AP3B2, GPRIN1, UBXN4, C2orf42, HRH2, NEGR1,
LPIN1, TAS2R20, GRID2, TRAF6, MAL, DHRS13, TAX1BP3, LPAR5, GNA14, NIPA2, GPR82, ICAM3, GGA3, VDAC2, GOLGA2, BBS4, MRPS10, PRKCH, SYT16, TMED1, TM7SF2, CYP27A1, OR8A1, SYBU, HRH1,
KCNJ2, KRT19, ABCA12, ACAD11, HTR3D, GPR63, DAPK1, NPHP4, C2CD4B, MRPL18, EDEM3, SERPINB1, CD28, SLC7A6, ZFYVE9, ASIC3, CCDC62, FCHO2, RNF5, DDX19B, RNF103, IL2RG, CUL3, GABRQ, SH3KBP1,
NUP98, RPL10L, VAV3, DDX1, ANKRD20A1, CYP2U1, ADCY3, RAB33B, UGCG, TMEM106B, OR5AK2, OR5C1, GNAT2, NUP54, PREB, FGA, EMP3, PPP3CA, YWHAE, GIPC1, VAC14, PLEKHA4, HSPA5, ITGA3, SLC2A11,
DNAAF4, WASL, KCNN2, EBNA1BP2, STAU2, OR2W1, ADAP2, BNIP3L, MAP3K7, SYT4, AAMP, HMOX1, A4GNT, ERMAP, PEX5L, GABARAPL1, ADGRF5, OR6B2, OR7E24, TOM1, VPS16, GZMB, SCO2, ACOX3, DNAJC1,
KCNJ9, OR8B12, ABCB6, NOP58, SEC22B, CFTR, NRN1, OSCAR, CDC42EP5, TNK1, GAPDH, RPL29, OR51M1, PECAM1, ADRA1B, OR6Q1, OR5AU1, PLAU, G6PD, ATP5MG, CRHR1, MCCC1, EXOC2, DGKB, RRP12,
UGT2B28, OR2T1, MRS2, OR2F1, OR5AR1, ARHGAP17, OR1L1, PYGB, CNTN5, GHSR, DST, PPP1R16B, SYNGR3, MBTPS1, STAB1, PLCB1, SELENBP1, KDSR, RPL18A, IL13RA1, RHAG, MARCHF4, MTMR1, KCNMB4, PKN1,
NKTR, ATF6B, DIPK1B, MRPL58, GCNT4, PTPN6, CLTB, MAGI3, ARHGEF25, CYP7B1, GPR156, ATP2A1, GIT1, LSG1, CYB5B, RRAD, CLN5, CDH19, ABCB1, AQP4, DCP1B, RIC8B, OR6S1, CLDN25, LAMTOR1,
SLC26A1, SGPP1, ATP6V1D, MT-ND4, ADGRG7, HLA-DRB4, CRCP, GSN, RNF6, CERS4, NDST1, PLXNC1, CEP131, ASPSCR1, NPFFR1, SDHC, TRPC4AP, ANXA1, LMBR1L, PKN2, FIS1, LRATD2, MRPL50, MRPL3, OR4D1,
CYTH2, XBP1, RPS7, CTSA, LILRB1, PIGT, PCDHA13, PAICS, GBP3, ULK2, CTSC, VCL, FCAMR, PTDSS2, FADS3, ZP4, TAS2R5, KCNC1, GNG13, POC1B-GALNT4, APBA1, AKAP10, CNOT10, CD80, AHCTF1,
TSPAN13, NIBAN2, AOC2, PRKRA, GNL3, EIF3E, SNAP91, SIRT2, PTH2R, MRPL36, GABRB1, ATP11C, GAK, LETM1, CCR7, ABCA3, SVEP1, TMEM67, HTR7, SLC12A9, RNF40, ACTB, SLC25A1, MTCH2, SNX5,
TSPAN5, MRPL35, CLEC7A, LYPD4, ICOS, NAALADL1, PIP5KL1, CYP4X1, GRIN2A, NUCB2, AMN, SVOP, OR1E2, G6PC2, HSPA8, NCLN, PSMC2, PAQR7, MPC2, MCOLN3, PKDREJ, NPSR1, RAB9A, DHX34, MT-ATP8,
EXTL1, AIP, SLC10A6, COL13A1, PIGF, BDKRB2, TLR4, VMP1, TMEM204, LSAMP, P2RY12, CACNA1E, TRPM5, MPP2, TRPM3, RBSN, DPP6, KIR3DL3, CLK3, NUP62, SLC2A10, TOM1L1, KCNJ6, GEMIN5, GLP1R,
TPR, GALNTL5, NPFFR2, HSPD1, RAB22A, SCARA3, OR2D2, ARL13B, SLC9A3, XKR3, RHOF, PARM1, HNRNPC, VEZT, CD34, SOAT2, IL2RA, PRRC2C, AMER1, CYP4B1, HDAC11, S1PR2, MAST2, PRICKLE1, SLC6A18,
NCSTN, LRRC8D, PSME2, ATP1B3, MTCH1, CFAP410, PSMD7, ITGAD, PSAP, SBF2, FCGR1BP, EDEM2, TREM1, CHP1, KITLG, AWAT2, RPS6KC1, OR2F2, MRPL17, TRAF4, ERGIC2, FMN2, BAG3, EPHB2, FCRL3,
DHODH, TUBGCP2, PIGV, CAV1, SNX2, CRB3, SYTL5, FECH, HMMR, TLR10, KIDINS220, MTHFD1L, DSCAM, TMX1, SCN9A, TUBGCP6, PCDHGC5, EMCN, PLCG2, TTYH2, RAB1A, SPHK2, PACSIN3, BCL2L13, THEM4,
FKBP7, STAM, GNL3L, LRRC8B, MPHOSPH9, SHISA5, CATSPERG, EIF3F, DRD2, PRSS41, IRAG2, GNG12, LDHB, FRAS1, DIS3L, SYT1, GCNT3, USH1C, EIF5A2, CDCA5, LRPPRC, SSH1, AZGP1, F8, PXN,
TFRC, MUC4, PCDHGA6, IRF4, PLCB3, CACNB3, AIFM1, TRPM1, OR13C5, AP2A2, POFUT2, SMURF1, IGF1R, PGF, MTM1, MYL6, RHOH, HGSNAT, NME1, LOXL3, NDUFA8, HCN4, B4GALNT3, OR6B3, RPL27A,
GIPR, AGO3, OR52I2, CALR, IER3IP1, CYP3A43, CPD, GOLGA4, CD53, PTEN, F11R, ANXA4, PGLYRP3, MRPL38, NCAPH2, DAP3, CD244, FUT9, CLCA4, PLPP1, ADD1, SLC35B4, PEX14, SLC2A7, CYP2C9,
NMD3, NDUFS5, OR1M1, RAB15, RAB40A, CEP55, OR6P1, GALNT3, AKT1, BDH1, RRAS, NMUR1, EIF5AL1, CAPN2, OR2K2, GNA15, EIF3A, DIRAS1, NIPSNAP2, GOLGA8B, ADGRL4, PIGP, CHRNG, OR5F1, DLST,
COX16, MTARC1, POLG, OR56A3, GNB3, FEN1, RRAGB, UGT1A4, MCOLN1, ACP3, HNRNPF, SPPL2B, STX4, MRGPRD, SLC6A1, CDH3, IYD, CHST12, STAT6, PCDHGA3, LITAF, SLC18A3, SCN3B, RAP2C, KCNH2,
FAM20B, OR2H2, OLA1, UBA52, PRRT1, ACAP2, DRG2, ARC, DNM1L, B3GNT5, GBGT1, TSPEAR, SLC26A4, UNC5CL, GOLGB1, SLC25A41, ELOVL2, ARMC10, HGF, CYBRD1, NPBWR1, MARCHF5, INPP5J, PDCD6, SNX21,
ATP13A1, TRIM23, GAPVD1, MT-ND2, TIMM44, KPNA6, GJA10, FMO5, AMBP, SRC, BCHE, TES, ARAP3, PLG, NOS3, PRRT2, MAGEA1, CXCR4, CSPG5, TAS2R38, TMEM8B, RTN3, RDH16, MT-ND6, CREB3L4,
SLC1A1, TAS2R43, PES1, GTPBP4, PTGIR, EWSR1, SLC4A1, CSGALNACT2, PLSCR3, LYPD8, TXNDC11, P2RX1, ABCC8, NME4, EDNRB, ENO3, PIP4P2, SLC25A20, ABCC11, DSC2, OR2L3, SLC4A10, DENND4C, SLC25A6, OR2W5,
KCNH4, TBXAS1, MC3R, COG2, SDF4, GRB7, CFAP418, EFNA1, BASP1, PTPRN2, ENO1, BTC, HLA-DRA, TLR2, CADPS, B3GAT1, MATR3, CDH4, APOL3, CYP2F1, DENND5A, BEST4, ANPEP, PCBP2, F10,
RAET1L, DGKD, OR8U3, SMIM10, CD96, RAB7A, MAPK1, GNA13, MRGPRX1, RDH5, FBL, MAP2K3, CD300A, MSN, RPL5, COPG1, OR2AK2, SLC22A7, ABI3, TLR1, GXYLT1, HACD2, RALGPS2, ANO3, FLNA,
SSTR3, TTK, CNTN6, C16orf89, ADPGK, SYTL2, UQCC2, GNAZ, ACADS, GPR132, TIMM10B, SFXN1, LRRC59, IL2RB, IQSEC1, INPP5E, MPST, FMO3, RNF144A, GALNT15, CDK9, BAALC, SNX17, GPR85, UGT2B10,
PCSK4, GPR78, RALA, RERG, KNG1, GAB2, ERMP1, ELMO1, EIF4G1, USP9X, HS3ST4, ACY3, PKD1, OR51B2, ZDHHC2, HLA-DQA2, ATP6V0E2, SLC20A2, F11, FKBP5, NDUFC2-KCTD14, ISLR2, OR2AT4, SLC6A8, TMEM59L,
SNX33, QSOX2, ADGRG6, ADCYAP1R1, MRPL48, CLVS1, CHRNA6, OR8K5, SMPD4, OR4K17, SLC38A1, DDX5, NDUFA10, VTA1, PLXDC1, SORL1, COL6A3, STX10, HTR2B, TECTA, UBE2J1, PIGQ, MAGI1, SORD, SLC7A10,
GPR158, MCTP2, ACSL4, TUFM, ZDHHC21, CALCOCO2, OR10H5, OR4C13, RPN1, NOSTRIN, CD8B, ITGB7, ITGB8, ZDHHC16, SNX4, NAV3, SHANK1, PAPOLG, PA2G4, TSPAN12, PLOD3, IMPDH2, RAC2, SMAD7, GLT8D1,
GPR84, CLCN2, FZD4, TAFAZZIN, RGS3, ABCB7, CCR2, BCL10, GFAP, IGSF5, OR4A5, LRRC8C, CATSPER4, MTX1, CNGB1, SLA2, OR2T6, ANKRD27, ADGRA2, KIF15, CYP11B2, PDE4A, NDUFA7, TOR1AIP2, SLCO3A1,
NCEH1, NUP210, SLC12A7, FAP, TMEM102, PECR, GLE1, EHBP1L1, DAG1, HS3ST2, PSMC5, SLC30A4, CAVIN1, ATIC, SSC5D, BST1, SSTR4, LAMTOR2, SLC5A5, ACE2, NR3C1, SEZ6, RAB11B, STRN4, SGCZ,
MBD3L1, CHRNA10, ADAM20, PMPCB, LRG1, ADGRG3, STAT2, OR9I1, UBQLN2, GABRA6, OR10Z1, RNF175, SLC28A1, PCDHB9, GOLGA7B, ERN1, PLP2, TMEM9, MAP3K12, STX19, FXYD2, SORT1, LMF2, OR2T27, LPCAT1,
OR8J1, GPM6B, ABCD1, VTI1A, AGK, GYPB, KIF2A, LAMP3, AGTR1, CAPN3, HMOX2, SLC18A2, RPL7, PRKD3, SLC25A31, F3, KLC2, EPB41L1, CELSR2, OR1K1, OR2T33, PLEKHO1, NPAP1, PHEX, EMD,
NIBAN1, BCL2L1, SGMS2, NDUFS4, CAMK2A, RAP1GAP, OR56A4, GPD2, MED16, KCNK1, ENPP4, NAE1, FGF6, RPL18, SLC12A6, GAS1, STBD1, OPTN, SLC9A9, MAP4K5, LMAN1, AGPAT5, NUP42, GDPD1, PSMD11,
IL20RB, RALGAPA2, CD300E, PCDHA12, HRH3, NEU1, B3GNT7, TAS2R9, GUCA1C, KLHL12, SCN3A, MTNR1B, PAK1IP1, ITGA8, KDM3A, ABCB5, EVC2, GNG8, PHLDA1, CLCA2, DIPK1C, PTPN1, P2RY13, KL, TRPM8,
PORCN, RPH3AL, HYOU1, DAD1, PARP16, VIM, EPHB1, ABO, RHBDL2, PRPF6, FKBP15, TUBGCP3, PALM2AKAP2, GPR137B, ENTPD7, INPP5K, KCNS3, ILDR2, ULK1, ABCA5, EGF, EHD2, APPBP2, ATXN3L, CYP3A5,
KCNMB1, KLF5, SPRED3, MPHOSPH8, DERL2, PIK3C2B, COQ7, TAS2R31, ASAP2, LIPH, MFGE8, NET1, OSBP2, KCNK6, ZBED3, ABHD17B, PHB1, SYNJ2, DAGLB, IL12B, MUC22, SSPN, HSP90AB1, HLA-E, SERPINE1,
TYRP1, OR1E1, OR2T29, ARPC3, OR14A16, GLG1, G6PC3, GNRHR, COLEC12, ARFIP2, PPP2CA, MT-ND5, LEMD3, SLC39A2, FKBP4, F2RL1, CASP4, SLC7A14, FUNDC1, SPRY1, HTR3B, DSE, ATP1B1, CHN2, SLC28A3,
JSRP1, RAC3, LPGAT1, SLC36A1, XAB2, EEF2, ITGB1, NTM, WDR11, MOAP1, STAU1, CA12, PDE6D, SLC44A5, POFUT3, ARHGAP10, RPS5, HTR1A, RGS17, CD3G, OR2AE1, CFLAR, ADGRF3, FCGR3A, OR8H1,
KIR3DL1, OR52R1, ADAM17, TMPRSS11B, RPS3, RAET1G, CD3D, COTL1, INPP5A, FLNC, DMD, NSG1, CD46, HK2, GALNT1, RHOC, OR5AP2, NKAIN4, MERTK, ERP29, PEX19, WBP4, STX1A, MGST1, OR10W1,
NHS, ARL6IP1, NRCAM, RASD2, BICD2, GTSE1, ADAM10, RASA4B, CATSPER1, ADCY10, DIRAS2, SLC30A8, PCDHB10, SLC10A2, TRPM2, MRPS18C, CBLB, INTS5, CRIM1, TLR3, NDUFA11, SLC25A45, FCHO1, SLC16A10, AK2,
GOLT1B, ITGA2, OPN4, MLH1, SPACA4, CAV3, SLC16A11, DNAJC4, TNRC18, GYPC, WNT5A, RFFL, HPN, CYTH4, UCP3, TICAM1, STXBP5, HHIP, VAV2, PARD3, IL10RB, UBR2, GFRA4, KCNMB3, CMTM7,
DHX9, UBR5, GRM2, PPP6R3, PEX5, ACLY, TAS1R1, EI24, EPS15L1, NDUFB7, CDH11, CATSPERB, DHRS3, CHST10, KIR2DL2, GNG2, RAF1, ERG28, WNT2, BIRC2, PAQR8, PEMT, ARF5, CDC42, ST14,
ADRM1, OR12D2, UST, TM4SF20, ATP11B, ABCD3, UGT1A9, CSE1L, RHO, SLC25A35, GALNT5, MGLL, FASLG, OR5M9, F2RL2, KCNMA1, CYP46A1, AP2A1, PROS1, MRGPRG, RBM23, DAB2, GPAM, PGAM1, EBI3,
CYP19A1, GLDN, MRPL2, GCC1, GUCY2D, VEGFB, EGFL6, COX6B1, ROCK2, RELT, CD19, SIRPA, DCT, JAG2, SLC4A11, B4GALT2, OR52B2, COASY, ASCC3, MED12, LPAR2, PLCL1, SGCE, TYRO3, MET,
NCAPD2, LONP2, SUCLG2, TRHR, SLC24A1, GFRA2, S100A16, ADIPOR1, SDC1, FRRS1L, SORBS2, FYCO1, DOCK4, TTF1, OR8G5, CNIH1, FGFR3, LRRFIP1, OR2T4, SLC19A3, VAT1, ASPNAT, KIFC3, OTC, CLDN17,
KCNB1, USP6NL, KIF2C, VCAM1, OR4C6, CD2AP, FOLH1, PGBD1, ATP5F1C, OR7A5, GLP2R, IGDCC4, ATXN3, GP9, AAAS, MTHFD1, ABCD2, OR5M10, ATAD3A, DCXR, HLA-DQB1, MRPL33, DLL1, GRIN3A, PPP1R13B,
LRRC38, RASSF3, RPLP2, TAS2R1, CD300LD, PTK2, SNX27, CD5L, GPR161, CREB3L2, IGSF9, NDC1, NDUFAB1, CD3E, PCDHGA1, PLEC, ANKRD13C, INSIG1, GDAP1, LMNB2, ADGRD1, BIN1, DIO3, SSTR2, GPR143,
BIRC3, SLC25A15, OR6C68, RAB19, SCAI, ADRB2, AP2M1, EPHA6, MFRP, ATG2B, VAV1, RPS20, SLC6A3, CPTP, PIGW, CDK5RAP3, PDCD1LG2, EIF2S1, NRP1, CLDN16, ADRA2A, CLEC10A, APBB2, ATXN2, MAN1B1,
PCDH7, TM6SF2, CFI, ARV1, PCDHB1, PAK2, RND1, HINT1, CAPNS2, CDS1, IFI6, HS3ST3A1, CNTNAP3, AVPR1B, LZTS1, LOXHD1, PLA1A, BRIP1, TESC, SPRED2, SCARB2, COL23A1, REM1, MAPT, SLC26A8,
CRBN, HLA-F, EXTL3, AP1G2, SEMA4C, SLC1A4, SLC38A2, MT-ND4L, GBP7, PRKD1, ARL3, AQP5, MAP1LC3C, NUP93, FNDC1, IL1RN, GNPTG, NEURL1, SRR, INTS2, NONO, ATAD1, AHNAK, ENDOU, SLC17A3,
LARP4, TMPO, SDCBP2, SLC15A3, OR2C1, SLC25A39, VNN1, B3GNT2, SH3GL1, OR10G8, PDE6A, OR1F1, SLC37A1, PGAP1, DAB1, CLDN22, RPL19, AGTR2, LRP1, CDH1, ATP1B4, BBS5, DPY19L3, OR1J2, MAP1LC3A,
SIAH1, CPE, SPIRE2, XPR1, NDRG1, GCN1, ITGB1BP1, PXMP4, KIRREL2, PTPRA, VPS37B, RAPGEF2, SLC9B1, PTPRU, SHB, GOLGA5, BZW1, ZAN, TMEM165, CYP1A1, GPR174, HSPG2, PRKAG1, NFATC2, ECPAS,
RAP1A, CISH, OSBPL3, SLC41A3, HPS4, OR51B4, RPL28, LGR4, OR10R2, CD70, CHSY3, NR4A1, PTBP1, NPY1R, SLCO4C1, CD163, OR6C70, AQP2, ZFYVE28, P2RY14, LGR6, PITPNB, CERS6, ABCC10, NFKBIA,
AP3S1, SNRNP200, DNAJC15, MRPL53, EEF1G, PCDHB7, RINT1, CDON, NKIRAS1, RAP1B, OR13J1, MTA2, SCNN1A, SLC22A4, CYSLTR1, GYG1, TRH, RAC1, TIMM13, VAMP2, HS2ST1, LRRN3, KLRB1, CCDC70, SLC9A6,
MTMR2, OR11A1, TLCD3B, STRAP, CREB3, OR10H3, GPR31, GABRA5, PLEKHA8, LILRB4, LARP4B, CATSPERD, MITD1, ATP6V0C, BAG5, NDUFB6, NOD2, TRIB3, RTN4, ST3GAL2, OSBPL7, AMER3, GALNT14, TULP1, MYBBP1A,
DEPDC5, PHLPP2, IRAK1, SLC6A2, CLCN7, OGFR, ORMDL3, PDZD8, TFPI, MYOF, MAPK10, FRMPD1, SGCD, GOSR2, NT5E, SLC23A1, PMP22, OR8G1, KCNJ16, AGFG2, ADCY5, ATP1A1, CHRM4, TCTN3, SHC4,
DDX21, CHRM1, CRLS1, MAST1, BLOC1S1, TSPAN14, CYP2B6, RNF170, CABS1, TMEM70, CD300LB, RHOA, BBS2, UNC5A, ASIC2, CYP4V2, SV2C, RGS6, PCDHGB1, PALM3, CA2, HEXB, NDUFA6, ATP10A, FZR1,
OR7A17, CYP4F8, EN1, DDX47, XYLT2, RAB38, OR1L8, MCF2L, PCDHB14, RAB8B, CSDE1, CPT1A, UBAP1, MRPL43, SFRP1, OR4M2, APEX2, MED1, DGKG, OR52B4, CSNK2B, SPG21, AKTIP, TMEM147, CDK5R2,
CDH22, SYNE2, RPL14, MYRF, TTC8, OR10A5, TRAT1, ECE1, CHRM5, PCYT1A, CHCHD6, MPL, SLC3A1, PRPF8, RECQL4, CCR5, EML4, OR5M11, MFAP3, AGPAT1, MCM3AP, OR4D5, LYNX1, FGF13, STRN,
SYCN, PAQR3, OR51D1, CLRN1, CDCP1, RSAD2, NCKAP1L, ITGA9, HMGCS2, BLNK, RFTN1, EVC, GPAA1, SLC4A8, MARF1, REP15, CSNK1G2, TMPRSS7, RGS4, ATP2B3, BAG4, ST8SIA4, MED14, ATP13A2, SLC25A4,
VPS29, UGT1A6, SLC41A2, IPO7, SLC25A51, MPDU1, DNM1, SLC27A2, DNAJC3, CLDN19, SNX22, SLC5A1, MYO5A, OR56A1, EFR3A, MRGPRX3, CAMLG, NECTIN3, MED13, OCIAD2, PTGDS, CD79A, MTCL1, S100G, MRPS23,
APC2, CLDN24, CAND1, TTC19, CEACAM8, ARVCF, ARAP1, SLC1A5, KRR1, CHCHD3, PUM2, NDFIP2, PRIM1, CNOT7, PSTPIP1, MYO18A, OR10J1, ABCC9, VCP, AGER, TMEM38B, IGF1, MEAK7, ARHGAP45, ST8SIA1,
NAIF1, RGS18, MGAT2, PRODH2, ABCC2, CASQ1, RHBDD2, OSTM1, RHOB, CNGA4, CUL4B, EPHA8, CNFN, DRAM1, SPCS1, CLPX, OR2W3, B9D1, ADAM21, CD44, BAIAP2, HADHB, CYP2C18, KIF4A, RPS8,
ALG12, PIGK, RAB12, CPT1C, EPHA5, TNC, TNIK, RIC1, RUSF1, TMEM130, SNX24, NUP35, PRODH, AKIRIN1, CHRM3, OXA1L, NUP85, OR6V1, CMAS, UGT1A7, GLI2, KLRF1, S1PR1, OR7G1, AP1M1
